Set: TG(18:2(9Z,12Z)/14:1(9Z)/20:5(5Z,8Z,11Z,14Z,17Z))
Species: Homo sapiens
Database: Harmonizome dataset HMDB Metabolites of Enzymes
Link: http://www.hmdb.ca/metabolites/HMDB52512
Set type: metabolite
Association: protein-metabolite associations by manual literature curation
Measurement: association by literature curation

Genes (34):
- LIPC (lipase C, hepatic type)
- CD36 (CD36 molecule (CD36 blood group))
- CPT2 (carnitine palmitoyltransferase 2)
- APOA4 (apolipoprotein A4)
- APOA1 (apolipoprotein A1)
- PNPLA3 (patatin like domain 3, 1-acylglycerol-3-phosphate O-acyltransferase)
- PNPLA4 (patatin like domain 4, phospholipase and triacylglycerol lipase)
- PNLIPRP2 (pancreatic lipase related protein 2 (gene/pseudogene))
- PNLIPRP1 (pancreatic lipase related protein 1)
- LIPA (lipase A, lysosomal acid type)
- LIPE (lipase E, hormone sensitive type)
- CES1 (carboxylesterase 1)
- APOB (apolipoprotein B)
- CEL (carboxyl ester lipase)
- P4HB (prolyl 4-hydroxylase subunit beta)
- MTTP (microsomal triglyceride transfer protein)
- CETP (cholesteryl ester transfer protein)
- MGLL (monoglyceride lipase)
- DGAT2 (diacylglycerol O-acyltransferase 2)
- PLB1 (phospholipase B1)
- MOGAT3 (monoacylglycerol O-acyltransferase 3)
- LIPG (lipase G, endothelial type)
- CPT1A (carnitine palmitoyltransferase 1A)
- CPT1B (carnitine palmitoyltransferase 1B)
- MOGAT1 (monoacylglycerol O-acyltransferase 1)
- APOA5 (apolipoprotein A5)
- MOGAT2 (monoacylglycerol O-acyltransferase 2)
- DGAT1 (diacylglycerol O-acyltransferase 1)
- PNLIP (pancreatic lipase)
- APOC3 (apolipoprotein C3)
- SLC27A1 (solute carrier family 27 member 1)
- LIPF (lipase F, gastric type)
- LPL (lipoprotein lipase)
- APOE (apolipoprotein E)
